Gene list: RPS2
Species: Homo sapiens
Database: Enrichr library BioPlex 2017
Set type: proteins that physically interact with the named protein or belong to its complex
Resource: http://bioplex.hms.harvard.edu/

Genes (61):
RPS3A, NGDN, SIRT1, TOE1, TSR1, GTF3C2, ZCRB1, PRMT3, H2AX, PDCD2L, AATF, PDCD2, RPS24, UTP23, YBX2, NAP1L5, RPL26L1, TEX10, HERC5, PURB, LTV1, UTP3, RRP12, FCF1, PELP1,
DHX57, RPS27A, KRR1, RAD18, YBX1, COPRS, RPS3, RPSA, C1QBP, ZNF277, ANGEL2, ZSCAN25, PRR3, RPS17, KNOP1, H1-4, RPS5, ZNF496, H1-1, SF3B1, RIOK1, NOB1, RPS10, NAT10, MPHOSPH10,
RPS15, TOR1AIP2, MRPL52, STAU2, NOL10, CLNS1A, CHERP, RRS1, YBEY, RPL23A, ZNF574
